microRNA set: negative regulation of metallopeptidase activity (GO:1905049)
Species: Homo sapiens
Database: miEAA, GO Annotations mature

microRNAs (3):
hsa-miR-199b-3p, hsa-miR-29b-3p, hsa-miR-199a-3p
